Organism: Homo sapiens
Source: Comparative Toxicogenomics Database

Marker or mechanism genes (11):
- CALCA (calcitonin related polypeptide alpha): PMID 12574409, 17635592, 35115687
- CALCB (calcitonin related polypeptide beta): PMID 35115687
- ESR1 (estrogen receptor 1): PMID 15133719
- FHL5 (four and a half LIM domains 5): PMID 23793025
- HTR1F (5-hydroxytryptamine receptor 1F): PMID 35115687
- HTR2A (5-hydroxytryptamine receptor 2A): PMID 12482207
- LRP1 (LDL receptor related protein 1): PMID 21666692
- PRDM16 (PR/SET domain 16): PMID 21666692
- SUGCT (succinyl-CoA:glutarate-CoA transferase): PMID 23793025
- TGFBR2 (transforming growth factor beta receptor 2): PMID 16885183
- TRPM8 (transient receptor potential cation channel subfamily M member 8): PMID 21666692

Disease: Migraine Disorders
Identifier: MESH:D008881
